PLPP3 (Homo sapiens): relations recorded in MSigDB transcription factor motif sets

PLPP3 has its expression controlled by FOXF2; FOXJ1; FOXO4; MECOM; PAX4; PRRX2; SP1; SRF; SRY; TAL1; TCF3; VSX1; ZBTB18.